# Polycystic liver disease

Organism: Homo sapiens
Source: Enrichr library Rare Diseases GeneRIF Gene Lists
Set type: genes associated with a disease
Resource: https://www.ncbi.nlm.nih.gov/gene/about-generif

Genes (17):
- GPBAR1 (G protein-coupled bile acid receptor 1)
- PKHD1 (PKHD1 ciliary IPT domain containing fibrocystin/polyductin)
- PKD1 (polycystin 1, transient receptor potential channel interacting)
- LRP5 (LDL receptor related protein 5)
- PRKAR1A (protein kinase cAMP-dependent type I regulatory subunit alpha)
- HSPA5 (heat shock protein family A (Hsp70) member 5)
- SEC61B (SEC61 translocon subunit beta)
- MTOR (mechanistic target of rapamycin kinase)
- ALG8 (ALG8 alpha-1,3-glucosyltransferase)
- PRKCSH (PRKCSH beta subunit of glucosidase II)
- GANAB (glucosidase II alpha subunit)
- NXN (nucleoredoxin)
- CDC25A (cell division cycle 25A)
- PKD2 (polycystin 2, transient receptor potential cation channel)
- SEC63 (SEC63 protein translocation regulator)
- AQP1 (aquaporin 1 (Colton blood group))
- BUB1 (BUB1 mitotic checkpoint serine/threonine kinase)
